microRNA set: GDF15
Species: Homo sapiens
Database: miEAA, miRTarBase mature

microRNAs (23):
hsa-miR-140-3p, hsa-miR-1225-3p, hsa-miR-3914, hsa-miR-549a-3p, hsa-miR-3692-3p, hsa-miR-128-3p, hsa-miR-3665, hsa-miR-216a-3p, hsa-miR-6879-5p, hsa-miR-1286, hsa-miR-6735-5p, hsa-miR-764, hsa-miR-3681-3p, hsa-miR-6721-5p, hsa-miR-4632-5p, hsa-miR-335-5p, hsa-miR-1233-3p, hsa-miR-7843-5p, hsa-miR-6807-5p, hsa-miR-4436b-3p, hsa-miR-937-3p, hsa-miR-4436a, hsa-miR-5000-3p
